Gene set: Oral_mucosa (part 1 of 4)
Species: Homo sapiens
Database: Enrichr library Jensen TISSUES
Set type: genes or proteins expressed in a tissue or cell type
Resource: http://tissues.jensenlab.org/

Genes (10611):
61E3, A-575C2, A2A3Q1, A2BGT6, A2M, A2ML1, A4D104, A4D1Z2, A4GALT, A8MZ04, AAAS, AACS, AADAC, AADACL4, AADAT, AAGAB, AAK1, AAMP, AANAT, AAR2, AARD, AARS1, AARS2, AASDH, AASDHPPT,
AASS, AATF, ABCA1, ABCA10, ABCA12, ABCA2, ABCA3, ABCA5, ABCA7, ABCA9, ABCB10, ABCB4, ABCB5, ABCB8, ABCB9, ABCC10, ABCC11, ABCC2, ABCC3, ABCC5, ABCC8, ABCD2, ABCD3, ABCE1, ABCF2,
ABCF3, ABCG1, ABCG2, ABCG4, ABCG5, ABCG8, ABHD10, ABHD11, ABHD12B, ABHD13, ABHD14B, ABHD18, ABHD2, ABHD5, ABHD6, ABI1, ABITRAM, ABL1, ABL2, ABLIM1, ABLIM2, ABLIM3, ABR, ABRA, ABRAXAS2,
ABTB1, ABTB2, AC145205, AC145212, ACACA, ACACB, ACAD8, ACAD9, ACADM, ACADS, ACADVL, ACAP1, ACAP2, ACAP3, ACAT1, ACAT2, ACBD3, ACBD4, ACBD5, ACBD6, ACCS, ACCSL, ACD, ACER1, ACHE,
ACIN1, ACLY, ACO1, ACO2, ACOD1, ACOT11, ACOT12, ACOT6, ACOT7, ACOT8, ACOT9, ACOX1, ACOX2, ACOX3, ACOXL, ACP7, ACRBP, ACSBG1, ACSF2, ACSF3, ACSL1, ACSL3, ACSL4, ACSL6, ACSM5,
ACSS1, ACSS3, ACTA1, ACTA2, ACTB, ACTBL2, ACTC1, ACTG1, ACTG2, ACTL6A, ACTL6B, ACTL7A, ACTL8, ACTL9, ACTMAP, ACTN1, ACTN2, ACTN4, ACTR2, ACTR3, ACTR3B, ACTR5, ACTR6, ACVR1, ACVR1C,
ACVR2A, ACVR2B, ACYP1, ACYP2, ADA, ADA2, ADAD1, ADAD2, ADAM10, ADAM12, ADAM17, ADAM2, ADAM22, ADAM23, ADAM29, ADAM32, ADAM7, ADAM9, ADAMTS10, ADAMTS13, ADAMTS14, ADAMTS15, ADAMTS18, ADAMTS19, ADAMTS2,
ADAMTS20, ADAMTS3, ADAMTS5, ADAMTS6, ADAMTS7, ADAMTSL1, ADAMTSL4, ADAMTSL4-AS1, ADAMTSL5, ADAR, ADARB1, ADARB2, ADAT1, ADAT2, ADCK5, ADCY1, ADCY10, ADCY2, ADCY3, ADCY4, ADCY5, ADCY7, ADCY8, ADCY9, ADD2,
ADD3, ADGRB3, ADGRD1, ADGRE1, ADGRF1, ADGRF4, ADGRG1, ADGRG3, ADGRG4, ADGRG5, ADGRG7, ADGRL3, ADH1A, ADH1B, ADH5, ADH7, ADI1, ADIG, ADIPOQ, ADIPOR2, ADIRF, ADK, ADM, ADM2, ADNP,
ADORA3, ADPGK, ADPRM, ADPRS, ADRA1A, ADRA2C, ADRM1, ADSL, ADSS2, ADTRP, AEBP2, AFAP1, AFAP1L1, AFDN, AFF4, AFG1L, AFG2A, AFG2B, AFG3L2, AFP, AFTPH, AGA, AGAP2, AGAP3, AGAP4,
AGAP5, AGAP6, AGAP7P, AGBL1, AGBL2, AGBL3, AGBL5, AGFG1, AGK, AGL, AGMO, AGO2, AGPAT2, AGPAT4, AGPS, AGRP, AGTPBP1, AGTRAP, AHCTF1, AHCY, AHDC1, AHI1, AHNAK, AHNAK2, AHR,
AHSA1, AHSA2P, AIDA, AIFM3, AIM2, AIMP1, AIMP2, AIRE, AIRIM, AJAP1, AJUBA, AK096379, AK2, AK4, AK5, AK8, AK9, AKAP1, AKAP11, AKAP13, AKAP17A, AKAP5, AKAP7, AKAP8, AKAP8L,
AKAP9, AKIRIN1, AKNAD1, AKR1A1, AKR1B1, AKR1B10, AKR1B15, AKR1C1, AKR1C2, AKR1C3, AKR1C8, AKT1, AKT1S1, AKT2, AKT3, AKTIP, AL137798, AL354822, AL354898, AL583828, AL592170, AL603926, ALAD, ALAS1, ALAS2,
ALB, ALCAM, ALDH16A1, ALDH1A2, ALDH1A3, ALDH1B1, ALDH3A1, ALDH3A2, ALDH3B2, ALDH4A1, ALDH5A1, ALDH6A1, ALDH9A1, ALDOA, ALG1, ALG13, ALG3, ALG5, ALG8, ALG9, ALK, ALKAL1, ALKBH1, ALKBH2, ALKBH3,
ALKBH4, ALKBH5, ALKBH7, ALKBH8, ALLC, ALMS1, ALOX12, ALOX5, ALOXE3, ALPK1, ALPK2, ALPK3, ALS2, ALS2CL, ALX1, ALYREF, AMBRA1, AMD1, AMDHD1, AMDHD2, AMELX, AMELY, AMER3, AMFR, AMIGO1,
AMN, AMOTL2, AMPD1, AMPD2, AMPH, AMT, AMTN, AMY1A, AMZ2, ANAPC1, ANAPC10, ANAPC11, ANAPC13, ANAPC16, ANAPC2, ANAPC4, ANAPC5, ANAPC7, ANGPT1, ANGPT2, ANGPT4, ANGPTL1, ANGPTL2, ANGPTL3, ANK3,
ANKAR, ANKEF1, ANKFY1, ANKIB1, ANKLE1, ANKRD10, ANKRD11, ANKRD12, ANKRD13A, ANKRD13B, ANKRD13C-DT, ANKRD13D, ANKRD17, ANKRD18A, ANKRD18B, ANKRD20A2P, ANKRD20A4P, ANKRD24, ANKRD26, ANKRD27, ANKRD29, ANKRD30A, ANKRD31, ANKRD33B, ANKRD34A,
ANKRD34B, ANKRD34C, ANKRD35, ANKRD39, ANKRD40, ANKRD44, ANKRD49, ANKRD50, ANKRD52, ANKRD6, ANKRD61, ANKRD62, ANKS1A, ANKS1B, ANKS3, ANKS6, ANKUB1, ANKZF1, ANLN, ANO2, ANO3, ANO5, ANO8, ANO9, ANP32A,
ANP32E, ANTXR1, ANXA1, ANXA10, ANXA11, ANXA2, ANXA3, ANXA4, ANXA7, ANXA9, AOAH, AOC1, AOC2, AOX1, AP1AR, AP1G1, AP1G2, AP1M1, AP1S1, AP1S2, AP2A1, AP2A2, AP3B1, AP3M2, AP3S1,
AP4B1, AP4E1, AP4S1, AP5M1, AP5S1, AP5Z1, APAF1, APBA1, APBA2, APBA3, APBB1, APBB1IP, APBB2, APBB3, APC, APCDD1, APCS, APEH, APEX1, APH1A, API5, APIP, APLF, APLNR, APLP2,
APMAP, APOA4, APOB, APOBEC3A, APOBEC3C, APOBEC3D, APOC1, APOC2, APOE, APOH, APOL1, APOL5, APOL6, APOLD1, APOO, APOOL, APPL1, APPL2, APTX, AQP1, AQP11, AQP3, AQP7, ARAP2, ARB2A,
ARC, ARCN1, AREG, ARF1, ARF6, ARFGAP1, ARFGAP2, ARFGEF1, ARFGEF2, ARFGEF3, ARFIP1, ARFRP1, ARGLU1, ARHGAP1, ARHGAP11A, ARHGAP12, ARHGAP15, ARHGAP17, ARHGAP20, ARHGAP22, ARHGAP23, ARHGAP24, ARHGAP31, ARHGAP32, ARHGAP33,
ARHGAP35, ARHGAP39, ARHGAP40, ARHGAP42, ARHGAP6, ARHGAP9, ARHGDIA, ARHGDIG, ARHGEF1, ARHGEF10L, ARHGEF11, ARHGEF12, ARHGEF15, ARHGEF16, ARHGEF17, ARHGEF18, ARHGEF2, ARHGEF25, ARHGEF26, ARHGEF28, ARHGEF3, ARHGEF35, ARHGEF38, ARHGEF40, ARHGEF5,
ARHGEF7, ARID1A, ARID1B, ARID3A, ARID3B, ARID4A, ARID5A, ARID5B, ARIH1, ARK2C, ARK2N, ARL11, ARL13A, ARL13B, ARL14, ARL14EP, ARL2, ARL2BP, ARL3, ARL4D, ARL5A, ARL5B, ARL6, ARL6IP4, ARL6IP5,
ARL6IP6, ARL8A, ARL8B, ARLN, ARMC1, ARMC10, ARMC2, ARMC3, ARMC6, ARMC7, ARMC8, ARMC9, ARMCX1, ARMCX3, ARMCX4, ARMCX5, ARMCX6, ARMH3, ARNT, ARNT2, ARPC2, ARPC3, ARPIN, ARRDC1-AS1, ARRDC4,
ARRDC5, ARSA, ARSB, ARSD, ARSF, ARSH, ARSJ, ARSK, ART1, ART4, ART5, AS3MT, ASAH1, ASAP1, ASAP2, ASAP3, ASB11, ASB12, ASB13, ASB15, ASB3, ASB6, ASB7, ASB8, ASCC2,
ASCC3, ASCL3, ASH1L, ASH2L, ASIC2, ASMTL, ASNSD1, ASPA, ASPDH, ASPH, ASPM, ASPN, ASPRV1, ASPSCR1, ASS1, ASTE1, ASTL, ASTN2, ASXL3, ATAD1, ATAD2, ATAD2B, ATAD3A, ATAD3B, ATE1,
ATF1, ATF2, ATF3, ATF4, ATF5, ATF6, ATF7, ATF7IP, ATF7IP2, ATG10, ATG101, ATG14, ATG16L2, ATG2B, ATG3, ATG4A, ATG4B, ATG4C, ATG5, ATG7, ATG9A, ATIC, ATL1, ATM, ATMIN,
ATN1, ATOH7, ATOSA, ATOSB, ATP10A, ATP10D, ATP11AUN, ATP11B, ATP11C, ATP12A, ATP13A1, ATP13A2, ATP13A5, ATP1A1, ATP1A3, ATP1A4, ATP1B1, ATP1B3, ATP1B4, ATP23, ATP2A2, ATP2A3, ATP2B1, ATP2B3, ATP2B4,
ATP2C1, ATP2C2, ATP4B, ATP5F1A, ATP5F1B, ATP5F1D, ATP5IF1, ATP5MC2, ATP5ME, ATP5MG, ATP5MJ, ATP5PB, ATP5PD, ATP5PF, ATP5PO, ATP6AP1, ATP6AP1L, ATP6AP2, ATP6V0A1, ATP6V0A2, ATP6V0B, ATP6V0D1, ATP6V1A, ATP6V1B2, ATP6V1C2,
ATP6V1E1, ATP6V1F, ATP6V1G1, ATP6V1H, ATP7A, ATP7B, ATP8A1, ATP8B1, ATP8B2, ATP8B3, ATP8B4, ATP9A, ATP9B, ATPAF2, ATRIP, ATRN, ATRNL1, ATRX, ATXN1, ATXN10, ATXN2, ATXN2L, ATXN3, ATXN3L, ATXN7,
ATXN7L1, ATXN7L2, AUH, AUP1, AURKA, AURKAIP1, AURKB, AUTS2, AVEN, AVL9, AVPI1, AVPR1B, AVPR2, AXDND1, AXIN1, AXIN2, AXL, AZI2, AZIN1, AZIN2, B1AKH7, B2M, B3GALNT2, B3GALT5, B3GAT2,
B3GLCT, B3GNT1, B3GNT4, B3GNT7, B3GNT9, B4DH84, B4DUG6, B4GALT1, B4GALT2, B4GALT3, B4GALT4, B4GALT6, B4GALT7, B5MC12, B7WPI5, B8ZZR3, B8ZZY5, B9D1, B9D2, BAALC, BACE1, BACE2, BACH1, BACH2, BAD,
BAG1, BAG3, BAG4, BAG5, BAG6, BAHCC1, BAHD1, BAIAP2, BAIAP2L1, BAIAP2L2, BAIAP3, BAK1, BANF1, BANF2, BAP1, BARD1, BARHL1, BARHL2, BARX2, BASP1, BATF2, BAX, BAZ1A, BAZ1B, BAZ2A,
BAZ2B, BBC3, BBLN, BBOF1, BBS4, BBS5, BBS7, BBS9, BBX, BCAM, BCAP29, BCAP31, BCAR1, BCAS1, BCAS3, BCAS4, BCAT1, BCAT2, BCDIN3D, BCHE, BCKDHA, BCKDHB, BCKDK, BCL10, BCL11A,
BCL11B, BCL2L11, BCL2L12, BCL2L13, BCL2L14, BCL2L15, BCL3, BCL6, BCL7A, BCL7B, BCL9, BCL9L, BCLAF1, BCLAF3, BCO2, BCORL1, BCR, BCS1L, BDH1, BDKRB1, BDNF, BEAN1, BECN1, BEND3, BEND4,
BEND5, BEND6, BEST3, BET1, BET1L, BEX1, BEX2, BEX4, BFSP1, BGN, BHLHA15, BHLHA9, BHLHE22, BHLHE23, BHLHE40, BICC1, BICD1, BICD2, BICDL1, BICDL2, BICRA, BICRAL, BIK, BIN1, BIRC2,
BIRC3, BIRC5, BIRC7, BIRC8, BLACE, BLK, BLM, BLNK, BLOC1S4, BLOC1S6, BLTP2, BLTP3A, BLTP3B, BLVRA, BLVRB, BLZF1, BMAL1, BMF, BMI1, BMP2K, BMP3, BMP4, BMP6, BMPR1A, BMPR1B,
BMS1, BMX, BNC2, BNIP1, BNIP2, BNIP3, BNIP3L, BNIPL, BOC, BOD1L1, BOLA1, BOLA2, BOLA3, BORA, BORCS5, BORCS6, BORCS7, BPIFB3, BPIFB6, BPIFC, BPNT1, BPNT2, BRAF, BRAP, BRAT1,
BRCA1, BRCA2, BRD10, BRD3, BRD4, BRD7, BRD8, BRD9, BRDT, BRF2, BRI3BP, BRINP2, BRIP1, BRIX1, BRME1, BRMS1, BROX, BRPF1, BRPF3, BRSK1, BRWD1, BRWD3, BSCL2, BSDC1, BSG,
BSPH1, BSPRY, BST1, BST2, BSX, BTAF1, BTBD1, BTBD10, BTBD18, BTBD3, BTBD7, BTBD8, BTF3, BTF3L4, BTG1, BTLA, BTN1A1, BTN2A1, BTN3A2, BTN3A3, BTNL9, BTRC, BUB1, BUB1B, BUB3,
BUD13, BUD31, BYSL, BZW1, C10orf126, C10orf62, C10orf67, C10orf71, C10orf88, C10orf90, C11ORF48, C11orf65, C11orf68, C11orf86, C12orf43, C12orf57, C12orf60, C12orf76, C14orf39, C14orf93, C15orf32, C15orf40, C15orf62, C16orf46, C16orf54,
C16orf78, C16orf86, C16orf89, C16orf96, C17orf100, C17orf58, C17orf67, C17orf75, C18orf54, C18orf63, C19orf12, C19orf18, C19orf25, C19orf33, C19orf38, C19orf44, C19orf47, C19orf53, C1D, C1GALT1, C1GALT1C1, C1orf116, C1orf159, C1orf162, C1orf174,
C1orf198, C1orf21, C1orf216, C1orf220, C1orf226, C1orf35, C1orf50, C1orf52, C1orf54, C1QA, C1QBP, C1QC, C1QL2, C1QTNF1, C1QTNF12, C1QTNF2, C1QTNF7, C20orf144, C21orf58, C21orf91, C22orf15, C22orf46P, C2CD2, C2CD2L, C2CD3,
C2CD4B, C2CD5, C2orf66, C2orf76, C2orf80, C3, C3orf18, C3orf36, C3orf38, C3orf52, C3orf62, C3orf70, C4BPA, C4BPB, C4orf36, C5AR1, C5orf15, C5orf24, C5orf46, C5orf47, C5orf52, C5orf58, C5orf63, C6, C6orf118,
C6orf120, C6orf132, C6orf136, C6orf163, C6orf52, C6orf58, C6orf62, C7, C7orf25, C8B, C8orf33, C8orf34, C8orf48, C8orf58, C8orf76, C8orf82, C9, C9J9V8, C9JKK2, C9JYP6, C9orf163, C9orf43, C9orf72, C9orf78, CA1,
CA11, CA12, CA13, CA14, CA4, CA5B, CA7, CAAP1, CAB39L, CABCOCO1, CABIN1, CABLES2, CABP1, CABP5, CABYR, CACFD1, CACNA1C, CACNA1E, CACNA1G, CACNA1H, CACNA2D4, CACNB1, CACNB4, CACNG1, CACNG5,
CACTIN, CACYBP, CAD, CADM4, CAGE1, CALCOCO1, CALCOCO2, CALCRL, CALD1, CALHM2, CALHM3, CALHM4, CALHM5, CALHM6, CALM1, CALML3, CALML5, CALR, CALU, CALY, CAMK1, CAMK1D, CAMK1G, CAMK2A, CAMK2D,
CAMK2G, CAMK4, CAMKK1, CAMKK2, CAMLG, CAMSAP1, CAMSAP2, CAMSAP3, CAMTA1, CAND1, CAND2, CANT1, CANX, CAPG, CAPN1, CAPN11, CAPN13, CAPN14, CAPN3, CAPN5, CAPN6, CAPN7, CAPN9, CAPNS1, CAPRIN1,
CAPRIN2, CAPS2, CAPZA1, CAPZB, CARD10, CARD11, CARD14, CARD19, CARD6, CARD8, CARF, CARHSP1, CARM1, CARMIL1, CARMIL2, CARMIL3, CARNMT1, CARS1, CARS2, CARTPT, CASC3, CASK, CASP1, CASP14, CASP2,
CASP3, CASP4, CASP5, CASP7, CASP8, CASP9, CASQ1, CASQ2, CASR, CASS4, CAST, CASTOR2, CASTOR3P, CASZ1, CATIP, CATSPER2, CATSPERB, CATSPERG, CATSPERQ, CATSPERT, CATSPERZ, CAV1, CAV2, CAVIN1, CAVIN2,
CAVIN3, CAVIN4, CBFA2T2, CBLB, CBLC, CBLL1, CBR1, CBR3, CBX1, CBX2, CBX3, CBX4, CBX5, CBX6, CBX8, CC2D1A, CC2D1B, CCAR1, CCAR2, CCBE1, CCDC102A, CCDC102B, CCDC106, CCDC112, CCDC117,
CCDC12, CCDC120, CCDC121, CCDC122, CCDC124, CCDC125, CCDC127, CCDC13, CCDC136, CCDC137, CCDC138, CCDC140, CCDC141, CCDC144A, CCDC146, CCDC148, CCDC149, CCDC15, CCDC150, CCDC152, CCDC154, CCDC157, CCDC158, CCDC159, CCDC160,
CCDC167, CCDC170, CCDC171, CCDC172, CCDC174, CCDC175, CCDC178, CCDC18, CCDC182, CCDC184, CCDC185, CCDC186, CCDC190, CCDC24, CCDC28A, CCDC28B, CCDC34, CCDC40, CCDC43, CCDC47, CCDC51, CCDC57, CCDC59, CCDC6, CCDC61,
CCDC63, CCDC68, CCDC69, CCDC7, CCDC71, CCDC77, CCDC78, CCDC8, CCDC81, CCDC82, CCDC83, CCDC85A, CCDC85B, CCDC85C, CCDC86, CCDC87, CCDC88C, CCDC89, CCDC9, CCDC90B, CCDC91, CCDC97, CCDC9B, CCIN, CCK,
CCKBR, CCL14, CCL17, CCL2, CCL23, CCL4, CCM2, CCN1, CCN2, CCN4, CCNA2, CCNB1, CCNB2, CCNC, CCND1, CCND2, CCNDBP1, CCNE1, CCNE2, CCNG1, CCNG2, CCNH, CCNI, CCNJ, CCNJL,
CCNL2, CCNP, CCNT1, CCNT2, CCNY, CCNYL1, CCP110, CCR2, CCR3, CCR4, CCR6, CCR9, CCS, CCSER1, CCSER2, CCT2, CCT3, CCT4, CCT5, CCT6A, CCT6B, CCT7, CCT8, CCT8L2, CCZ1B,
CD101, CD109, CD151, CD164, CD1A, CD1B, CD244, CD276, CD2AP, CD2BP2, CD300A, CD300C, CD300E, CD300LD, CD300LD-AS1, CD300LF, CD300LG, CD33, CD3G, CD4, CD44, CD46, CD47, CD55, CD59,
CD68, CD74, CD79A, CD79B, CD82, CD86, CD8B, CD9, CD99L2, CDA, CDAN1, CDC14A, CDC16, CDC20, CDC20B, CDC23, CDC25A, CDC25B, CDC25C, CDC26, CDC27, CDC34, CDC37, CDC37L1, CDC42,
CDC42BPG, CDC42EP1, CDC42EP2, CDC42EP3, CDC42EP4, CDC45, CDC50A, CDC50B, CDC5L, CDC7, CDC73, CDCA2, CDCA3, CDCA5, CDCA7, CDCA7L, CDCA8, CDCP1, CDH1, CDH12, CDH13, CDH2, CDH20, CDH23, CDH26,
CDH3, CDH4, CDH5, CDH6, CDH7, CDH9, CDHR1, CDIN1, CDIP1, CDK1, CDK11A, CDK12, CDK13, CDK14, CDK15, CDK16, CDK17, CDK18, CDK19, CDK2, CDK20, CDK4, CDK5, CDK5RAP3, CDK6,
CDK7, CDK9, CDKAL1, CDKL2, CDKL3, CDKL4, CDKL5, CDKN1A, CDKN1B, CDKN1C, CDKN2A, CDKN2AIP, CDKN2B, CDKN2C, CDKN2D, CDKN3, CDON, CDPF1, CDR2, CDR2L, CDRT4, CDS1, CDSN, CDT1, CDV3,
CDYL, CDYL2, CEACAM16, CEACAM18, CEACAM21, CEACAM4, CEACAM5, CEACAM6, CEACAM8, CEBPB, CEBPG, CECR2, CELF1, CELF3, CELF5, CELSR2, CELSR3, CEMIP, CEMP1, CENPA, CENPB, CENPBD1P, CENPE, CENPF, CENPI,
CENPL, CENPM, CENPP, CENPT, CENPU, CENPV, CEP104, CEP112, CEP120, CEP126, CEP128, CEP15, CEP162, CEP164, CEP170, CEP170B, CEP192, CEP20, CEP290, CEP295, CEP350, CEP44, CEP55, CEP57, CEP57L1,
CEP63, CEP68, CEP70, CEP72, CEP76, CEP83, CEP85L, CEP89, CERKL, CERS2, CERS3, CERS4, CERS5, CERT1, CES2, CES3, CES4A, CES5A, CETN1, CETN2, CETN3, CFAP107, CFAP119, CFAP126, CFAP141,
CFAP157, CFAP161, CFAP20, CFAP210, CFAP221, CFAP251, CFAP263, CFAP276, CFAP299, CFAP300, CFAP36, CFAP410, CFAP52, CFAP53, CFAP54, CFAP61, CFAP65, CFAP70, CFAP90, CFAP92, CFAP95, CFAP96, CFAP97, CFB, CFDP1,
CFH, CFHR1, CFHR5, CFI, CFL1, CFLAR, CFTR, CGAS, CGGBP1, CGN, CGRRF1, CHAC1, CHAC2, CHADL, CHAF1A, CHAF1B, CHAMP1, CHCHD1, CHCHD2, CHCHD3, CHCHD4, CHCHD5, CHCHD6, CHCHD7, CHD1,
CHD1L, CHD2, CHD4, CHD5, CHD7, CHD9, CHDH, CHEK2, CHERP, CHI3L2, CHID1, CHIT1, CHL1, CHLSN, CHM, CHML, CHMP1A, CHMP2A, CHMP6, CHMP7, CHN2, CHORDC1, CHP1, CHP2, CHRD,
CHRDL2, CHRM2, CHRM3, CHRM5, CHRNA1, CHRNA10, CHRNA4, CHRNA5, CHRNA7, CHRNB1, CHRNB3, CHST10, CHST11, CHST12, CHST2, CHST4, CHST7, CHST8, CHST9, CHTF8, CHTOP, CHUK, CHURC1-FNTB, CIAO1, CIAO2A,
CIAO2B, CIAO3, CIAPIN1, CIB1, CIB3, CIBAR1, CIC, CIDEB, CIDEC, CILP, CILP2, CIMAP1A, CIMAP1D, CIMAP2, CIMAP3, CIMIP2A, CIMIP6, CIP2A, CIROZ, CISD1, CISD2, CISD3, CISH, CIT, CITED2,
CITED4, CIZ1, CKAP2, CKAP2L, CKAP4, CKAP5, CKMT1B, CKS2, CLBA1, CLCA2, CLCC1, CLCF1, CLCN2, CLCN3, CLCN4, CLCN6, CLCN7, CLDN1, CLDN12, CLDN15, CLDN18, CLDN3, CLDN4, CLDN5, CLDN6,
CLDN9, CLDND1, CLEC10A, CLEC11A, CLEC16A, CLEC2D, CLEC3B, CLEC4C, CLEC4D, CLIC3, CLIC6, CLIP1, CLIP2, CLIP3, CLK2, CLK3, CLK4, CLN5, CLNS1A, CLOCK, CLP1, CLPP, CLPX, CLSTN3, CLTA,
CLTB, CLTC, CLUH, CLUL1, CLXN, CLYBL, CMAS, CMC1, CMC2, CMKLR2, CMPK1, CMPK2, CMSS1, CMTM1, CMTM2, CMTM6, CMTR1, CMTR2, CMYA5, CNBD1, CNBD2, CNDP1, CNDP2, CNEP1R1, CNFN,
CNIH1, CNIH2, CNIH3, CNIH4, CNKSR1, CNKSR2, CNMD, CNNM3, CNOT1, CNOT10, CNOT12, CNOT3, CNOT4, CNOT6L, CNOT8, CNOT9, CNPPD1, CNPY1, CNPY4, CNR1, CNR2, CNRIP1, CNST, CNTD1, CNTF,
CNTLN, CNTN4, CNTN5, CNTNAP1, CNTNAP3, CNTNAP3B, CNTNAP4, CNTRL, CNTROB, COA3, COA4, COA5, COA6, COA7, COASY, COBL, COBLL1, COG1, COG3, COG4, COG5, COG6, COIL, COL10A1, COL11A1,
COL12A1, COL13A1, COL14A1, COL15A1, COL17A1, COL18A1, COL19A1, COL1A1, COL1A2, COL20A1, COL21A1, COL22A1, COL23A1, COL25A1, COL27A1, COL28A1, COL5A1, COL5A3, COL6A6, COL8A2, COL9A3, COLEC10, COLEC11, COLGALT1, COLGALT2,
COMMD10, COMMD2, COMMD5, COMMD8, COMMD9, COMT, COMTD1, COP1, COPA, COPB1, COPB2, COPE, COPG1, COPRS, COPS2, COPS3, COPS4, COPS5, COPS6, COPS7A, COPS7B, COPS9, COPZ1, COQ10B, COQ3,
COQ4, COQ5, COQ6, COQ8A, COQ8B, COQ9, CORO1C, CORO2A, COX10, COX11, COX17, COX18, COX20, COX4I1, COX5A, COX5B, COX6A1, COX6A1P2, COX6B1, COX6C, COX7C, COX8A, CP, CPA1, CPA5,
CPAMD8, CPD, CPE, CPEB1, CPEB4, CPLANE1, CPLANE2, CPLX4, CPN2, CPNE3, CPNE4, CPNE5, CPNE8, CPNE9, CPOX, CPPED1, CPSF2, CPSF3, CPSF4, CPSF4L, CPSF6, CPSF7, CPT1A, CPT1B, CPT2,
CPXCR1, CR1, CRABP1, CRABP2, CRACD, CRACDL, CRACR2A, CRADD, CRAMP1, CRAT, CRBN, CREB1, CREB3L1, CREB3L3, CREBBP, CREBL2, CRELD1, CRELD2, CRHBP, CRHR2, CRIP1, CRIP2, CRISP3, CRISPLD1, CRISPLD2,
CRK, CRLF1, CRNN, CROT, CRP, CRPPA, CRTAC1, CRTAM, CRTAP, CRTC1, CRTC2, CRTC3, CRX, CRY1, CRY2, CRYAB, CRYBB3, CRYBG1, CRYBG2, CRYGN, CRYL1, CRYM, CRYZ, CRYZL1, CS,
CSAD, CSDC2, CSDE1, CSE1L, CSF1R, CSF2RA, CSF2RB, CSF3R, CSGALNACT2, CSK, CSKMT, CSMD2, CSMD3, CSNK1A1, CSNK1D, CSNK1E, CSNK1G1, CSNK1G3, CSNK2A1, CSPG4, CSRNP2, CSRNP3, CSRP1, CSRP2, CST3,
CST7, CST9, CSTA, CSTB, CSTF1, CSTF2, CSTF3, CSTPP1, CT45A1, CT45A2, CT45A5, CT47A12, CT47A2, CT47B1, CT83, CTAGE1, CTAGE4, CTAGE8, CTBP1, CTBP2, CTBS, CTCF, CTDNEP1, CTDP1, CTDSP2,
CTDSPL2, CTHRC1, CTIF, CTNNA1, CTNNA2, CTNNA3, CTNNB1, CTNNBL1, CTNND1, CTNND2, CTPS1, CTPS2, CTSA, CTSB, CTSC, CTSD, CTSH, CTSV, CTSZ, CTTN, CTTNBP2, CTTNBP2NL, CTU2, CTXN1, CTXN2,
CUEDC1, CUL1, CUL2, CUL3, CUL4B, CUL5, CUL7, CUTC, CUX2, CWC22, CWC25, CWC27, CWF19L1, CWF19L2, CWH43, CX3CL1, CXADR, CXCL11, CXCL12, CXCL14, CXCR5, CXorf38, CXorf58, CXXC1, CXXC5,
CYB561D1, CYB5B, CYB5D1, CYB5R1, CYB5R3, CYB5R4, CYBRD1, CYC1, CYCS, CYFIP2, CYLC1, CYLD, CYP1A1, CYP1B1, CYP20A1, CYP24A1, CYP27A1, CYP2B6, CYP2E1, CYP2R1, CYP2U1, CYP39A1, CYP46A1, CYP4F2, CYP4Z1,
CYP7B1, CYREN, CYRIA, CYRIB, CYSLTR1, CYSLTR2, CYSRT1, CYTIP, CYYR1, CZIB, D3DNK7, D6REZ9, DAAM1, DAAM2, DAB1, DAB2, DACH2, DACT2, DACT3, DAD1, DALRD3, DAND5, DAOA, DAP, DAP3,
DAPK1, DAPK3, DAPL1, DAPP1, DARS1, DARS2, DAZAP1, DBF4, DBN1, DBNDD1, DBNL, DBR1, DBX1, DCAF1, DCAF11, DCAF12L1, DCAF12L2, DCAF13, DCAF4, DCAF4L2, DCAF5, DCAF7, DCAF8, DCAF8L1, DCC,
DCDC1, DCDC2, DCHS1, DCHS2, DCLK1, DCLK3, DCLRE1A, DCP1B, DCP2, DCPH1, DCPS, DCST1, DCTD, DCTN1, DCTN2, DCTN3, DCTN4, DCTN6, DCTPP1, DCUN1D3, DCUN1D4, DCUN1D5, DCXR, DDA1, DDAH1,
DDB1, DDB2, DDC, DDHD2, DDI2, DDIT4, DDIT4L, DDN, DDO, DDOST, DDRGK1, DDT, DDX1, DDX17, DDX18, DDX19B, DDX20, DDX21, DDX23, DDX24, DDX25, DDX27, DDX39A, DDX3X, DDX3Y,
DDX4, DDX41, DDX42, DDX46, DDX47, DDX49, DDX5, DDX50, DDX52, DDX53, DDX54, DDX55, DDX59, DDX6, DDX60, DDX60L, DEAF1, DECR1, DEDD2, DEF8, DEFB106B, DEFB107B, DEFB108B, DEFB114, DEFB116,
DEFB118, DEFB119, DEFB121, DEFB125, DEFB127, DEFB129, DEFB131A, DEGS1, DEK, DELE1, DEMA1, DENND10, DENND1B, DENND1C, DENND2A, DENND2B, DENND2C, DENND2D, DENND4C, DENND5B, DENND6B, DENR, DEPDC1, DEPDC4, DEPDC5,
DEPDC7, DEPP1, DEPTOR, DERL1, DERL2, DERL3, DESI1, DEUP1, DEXI, DFFA, DGCR6, DGCR6L, DGCR8, DGKA, DGKD, DGKH, DGLUCY, DHCR7, DHDDS, DHFR, DHFR2, DHH, DHODH, DHRS1, DHRS11,
DHRS12, DHRS3, DHRS7, DHRS7B, DHRS9, DHTKD1, DHX29, DHX32, DHX36, DHX37, DHX38, DHX58, DHX8, DHX9, DIABLO, DIAPH2, DIAPH3, DICER1, DIDO1, DIMT1, DIP2B, DIP2C, DIP2C-AS1, DIPK2A, DIPK2B,
DIRAS1, DIRAS2, DIRAS3, DIS3, DIS3L2, DISC1, DISP1, DISP2, DISP3, DKC1, DKFZP666M039, DKK1, DKK2, DKK3, DLAT, DLD, DLEU1, DLG1, DLG2, DLG4, DLGAP1, DLGAP2, DLGAP4, DLGAP5, DLL3,
DLL4, DLST, DLX3, DLX4, DLX5, DLX6, DMAC1, DMAC2, DMAC2L, DMAP1, DMBX1, DMD, DMKN, DMP1, DMPK, DMRT2, DMRTA1, DMRTA2, DMRTC2, DMTF1, DMXL1, DNA2, DNAAF1, DNAAF10, DNAAF2,
DNAAF6, DNAH1, DNAH10, DNAH14, DNAH3, DNAH6, DNAH7, DNAH8, DNAI3, DNAI4, DNAI7, DNAJA1, DNAJA2, DNAJA3, DNAJB1, DNAJB11, DNAJB12, DNAJB14, DNAJB2, DNAJB4, DNAJB6, DNAJB9, DNAJC1, DNAJC12, DNAJC13,
DNAJC15, DNAJC16, DNAJC17, DNAJC18, DNAJC19, DNAJC2, DNAJC21, DNAJC24, DNAJC27, DNAJC28, DNAJC3, DNAJC4, DNAJC5, DNAJC5G, DNAJC6, DNAJC7, DNAJC8, DNAJC9, DNAL1, DNAL4, DNASE1L2, DNASE1L3, DNASE2, DNER, DNM1,
DNM1L, DNM2, DNMT1, DNMT3A, DNMT3B, DNMT3L, DNPEP, DNPH1, DNTT, DNTTIP1, DNTTIP2, DOCK1, DOCK11, DOCK2, DOCK6, DOCK7, DOCK8, DOCK8-AS1, DOCK9, DOHH, DOK1, DOK6, DOLPP1, DOP1A, DOP1B,
DPAGT1, DPCD, DPEP2, DPF2, DPH2, DPH5, DPH6, DPH7, DPM1, DPM2, DPM3, DPP10, DPP7, DPP8, DPP9, DPPA2, DPPA3, DPPA4, DPPA5, DPY19L3, DPY19L4, DPY30, DPYSL2, DPYSL3, DPYSL4,
DPYSL5, DQX1, DR1, DRAM1, DRAM2, DRAP1, DRAXIN, DRC10, DRC11, DRC12, DRC2, DRC4, DRC7, DRC8, DRD1, DRD5, DRG1, DRG2, DRICH1, DSC2, DSC3, DSCAML1, DSCC1, DSE, DSG1,
DSG2, DSG3, DSG4, DSN1, DSP, DSPP, DSTN, DSTYK, DTD2, DTHD1, DTNBP1, DTWD1, DTX1, DTX3L, DTYMK, DUOXA1, DUOXA2, DUS1L, DUS2, DUS3L, DUSP1, DUSP10, DUSP14, DUSP15, DUSP16,
DUSP18, DUSP19, DUSP22, DUSP23, DUSP26, DUSP28, DUSP6, DUT, DVL1, DVL2, DVL3, DYDC1, DYM, DYNAP, DYNC1H1, DYNC1I1, DYNC1I2, DYNC1LI1, DYNC2H1, DYNC2I1, DYNC2I2, DYNLRB1, DYNLRB2, DYNLT2, DYNLT2B,
DYRK1A, DYRK1B, DYRK2, DYRK4, DZANK1, DZIP1, DZIP1L, E2F1, E2F2, E7EMW9, E7EN36, E7ENX8, E7EPV4, E9PJI5, EAF2, EAPP, EARS2, EBAG9, EBF2, EBI3, EBNA1BP2, EBPL, ECD, ECE1, ECE2,
ECH1, ECHDC1, ECHDC2, ECHS1, ECI1, ECM2, ECPAS, ECSIT, ECT2L, EDA, EDA2R, EDAR, EDARADD, EDC3, EDC4, EDDM3A, EDDM3B, EDEM2, EDEM3, EDF1, EDIL3, EDN1, EDNRA, EDRF1, EEA1,
EED, EEF1A1, EEF1A2, EEF1AKMT1, EEF1AKMT3, EEF1B2, EEF1D, EEF2, EEF2K, EEF2KMT, EEFSEC, EEIG1, EEIG2, EFCAB10, EFCAB12, EFCAB13, EFCAB14, EFCAB3, EFCAB5, EFCAB6, EFCAB8, EFCC1, EFEMP2, EFHC1, EFL1
